Organism: Homo sapiens
Source: miEAA, miRTarBase mature

microRNAs (1):
hsa-miR-375-3p

microRNA set: ZNF540
